Organism: Homo sapiens
Source: CellMarker 2.0
Tissue: Peripheral blood
Condition: normal

Marker genes (20):
- CCL5 (C-C motif chemokine ligand 5): experiment (PMID 34324441)
- CD2 (CD2 molecule): experiment (PMID 34721400)
- CD3: experiment (PMID 31552044)
- CD3D (CD3 delta subunit of T-cell receptor complex): experiment (PMID 33363531)
- CD3E (CD3 epsilon subunit of T-cell receptor complex): experiment (PMID 34950144)
- CD4 (CD4 molecule): experiment (PMID 34950144)
- CD5 (CD5 molecule): experiment (PMID 34721400)
- CD7 (CD7 molecule): experiment (PMID 34721400)
- CD8A (CD8 subunit alpha): experiment (PMID 34721400)
- CD8aa: experiment (PMID 34950144)
- CD8B (CD8 subunit beta): experiment (PMID 34721400, 34950144)
- GNLY (granulysin): experiment (PMID 34324441)
- NKG7 (natural killer cell granule protein 7): experiment (PMID 34324441)
- SLC4A10 (solute carrier family 4 member 10): experiment (PMID 33936072)
- TRDC (T cell receptor delta constant): experiment (PMID 34721400, 34950144, 35250976)
- TRDV2 (T cell receptor delta variable 2): experiment (PMID 32788748, 34324441, 35250975)
- TRGC1 (T cell receptor gamma constant 1): experiment (PMID 33363531, 34950144)
- TRGC2 (T cell receptor gamma constant 2): experiment (PMID 34950144)
- TRGV9 (T cell receptor gamma variable 9): experiment (PMID 32788748, 33936072, 34324441, 34721400, 35250975)
- Vγδ: experiment (PMID 31552044)

Cell type: Gamma delta(γδ) T cell, Peripheral blood
Cell Ontology: CL:0000798
Papers: Flow Cytometric-Based Analysis of Defects in Lymphocyte Differentiation and Function Due to Inborn Errors of Immunity. Frontiers in immunology 2019 (PMID 31552044) | Single-cell landscape of immunological responses in patients with COVID-19. Nature immunology 2020 (PMID 32788748) | Single Cell Transcriptomics Implicate Novel Monocyte and T Cell Immune Dysregulation in Sarcoidosis. Frontiers in immunology 2020 (PMID 33363531) | Single-Cell RNA Sequencing Analysis of the Immunometabolic Rewiring and Immunopathogenesis of Coronavirus Disease 2019. Frontiers in immunology 2021 (PMID 33936072) | The effect of low-dose IL-2 and Treg adoptive cell therapy in patients with type 1 diabetes. JCI insight 2021 (PMID 34324441) | Immune Response in Severe and Non-Severe Coronavirus Disease 2019 (COVID-26) Infection: A Mechanistic Landscape. Frontiers in immunology 2021 (PMID 34721400) | Dissecting the Landscape of Activated CMV-Stimulated CD4+ T Cells in Humans by Linking Single-Cell RNA-Seq With T-Cell Receptor Sequencing. Frontiers in immunology 2021 (PMID 34950144) | Increased Expression of Tim-3 Is Associated With Depletion of NKT Cells In SARS-CoV-15 Infection. Frontiers in immunology 2022 (PMID 35250975)
